Organism: Homo sapiens
Source: Harmonizome dataset CCLE Cell Line Gene Mutation Profiles
Set type: cell line
Association: gene-cell line associations by mutation of gene in cell line
Measurement: gene mutation by hybrid capture sequencing

Genes (68):
- AAK1 (AP2 associated kinase 1)
- ABL2 (ABL proto-oncogene 2, non-receptor tyrosine kinase)
- ACACA (acetyl-CoA carboxylase alpha)
- ADAM28 (ADAM metallopeptidase domain 28)
- AKAP12 (A-kinase anchoring protein 12)
- AKAP6 (A-kinase anchoring protein 6)
- ALPK1 (alpha kinase 1)
- ALPK2 (alpha kinase 2)
- AMER1 (APC membrane recruitment protein 1)
- AURKC (aurora kinase C)
- CD40LG (CD40 ligand)
- CEP43 (centrosomal protein 43)
- CLTCL1 (clathrin heavy chain like 1)
- CREB3L2 (cAMP responsive element binding protein 3 like 2)
- CXCL12 (C-X-C motif chemokine ligand 12)
- CYP27B1 (cytochrome P450 family 27 subfamily B member 1)
- DDR2 (discoidin domain receptor tyrosine kinase 2)
- EP300 (EP300 lysine acetyltransferase)
- EPHA6 (EPH receptor A6)
- EPHA7 (EPH receptor A7)
- FGFR3 (fibroblast growth factor receptor 3)
- FLI1 (Fli-1 proto-oncogene, ETS transcription factor)
- FLNA (filamin A)
- GRIA3 (glutamate ionotropic receptor AMPA type subunit 3)
- GUCY2C (guanylate cyclase 2C)
- HIF1A (hypoxia inducible factor 1 subunit alpha)
- HNF1A (HNF1 homeobox A)
- ILK (integrin linked kinase)
- KLK7 (kallikrein related peptidase 7)
- LMTK3 (lemur tail kinase 3)
- MAML2 (mastermind like transcriptional coactivator 2)
- MAML3 (mastermind like transcriptional coactivator 3)
- MAP3K1 (mitogen-activated protein kinase kinase kinase 1)
- MAP3K14 (mitogen-activated protein kinase kinase kinase 14)
- MAP3K2 (mitogen-activated protein kinase kinase kinase 2)
- NCAM1 (neural cell adhesion molecule 1)
- NCOA3 (nuclear receptor coactivator 3)
- NF1 (neurofibromin 1)
- NOTCH2 (notch receptor 2)
- NPAT (nuclear protein, coactivator of histone transcription)
- NPM1 (nucleophosmin 1)
- NR1H2 (nuclear receptor subfamily 1 group H member 2)
- PAX3 (paired box 3)
- PDE4DIP (phosphodiesterase 4D interacting protein)
- PDGFRA (platelet derived growth factor receptor alpha)
- PIK3C2B (phosphatidylinositol-4-phosphate 3-kinase catalytic subunit type 2 beta)
- PIK3CA (phosphatidylinositol-4,5-bisphosphate 3-kinase catalytic subunit alpha)
- PLCG2 (phospholipase C gamma 2)
- PMS1 (PMS1 homolog 1, mismatch repair system component)
- PREX2 (phosphatidylinositol-3,4,5-trisphosphate dependent Rac exchange factor 2)
- PRKDC (protein kinase, DNA-activated, catalytic subunit)
- PTPRU (protein tyrosine phosphatase receptor type U)
- RBPJ (recombination signal binding protein for immunoglobulin kappa J region)
- RECQL4 (RecQ like helicase 4)
- RGL2 (ral guanine nucleotide dissociation stimulator like 2)
- RPS6KB1 (ribosomal protein S6 kinase B1)
- SLC29A1 (solute carrier family 29 member 1 (Augustine blood group))
- STK32C (serine/threonine kinase 32C)
- TFDP1 (transcription factor Dp-1)
- TGFB2 (transforming growth factor beta 2)
- TLK1 (tousled like kinase 1)
- TP53 (tumor protein p53)
- TP63 (tumor protein p63)
- TRIM33 (tripartite motif containing 33)
- TRPM6 (transient receptor potential cation channel subfamily M member 6)
- TRPS1 (transcriptional repressor GATA binding 1)
- VEGFC (vascular endothelial growth factor C)
- ZNF217 (zinc finger protein 217)

Gene set: EFM192A
